# ZNF197 (zinc finger protein 197)

Organism: Homo sapiens
Source: ChEA3 tissue library, all tissues
Content: genes co-expressed with the factor in samples of this tissue

Co-expressed genes (300):
PCDHGA10, RUFY3, ASTN1, HSDL1, PIP4K2B, ZNF554, CCDC171, RP11-19G24.2, RUFY2, GPATCH8, TUBA1A, WSB1, BICRA, RP11-466G12.2, MLLT11, MAP1B, GNAI1, NREP, MAP2, RANP5, NOVA1, RP5-1041C10.3, ODR4, STMN1, ZNF791,
GSTA4, DNAJC28, SLC17A6, SCN3B, CRMP1, TMEM169, MSANTD3-TMEFF1, TUBB2B, TCEAL7, FBXL2, CCDC90B, INA, TTC3, GTF2IP1, ST8SIA2, MARCHF6, SANBR, DPYSL5, ZNF431, CEP97, TET1, ZSCAN30, PCDHA9, RYBP, FNBP1L,
CLASP2, RPL35AP3, ELAVL2, PPP1R9A, ZNF708, DOK6, ELAVL4, KCTD6, LRIG2, RP3-461F17.1, ALG1L10P, AMN1, ZFHX4, TP53BP1, ZNF713, RP11-382A20.3, BEX2, AC000041.10, ASXL3, DCC, PCDHB2, SLITRK1, ZNF626, ZFP82, TCAF2P1,
ZNF891, CEP170, DRAXIN, RP11-124L9.2, CTD-2027I19.2, ZNF382, SOX4, ANP32CP, MAGED4B, RBSN, BTF3L4, ZNF793, ZNF714, LRP2BP, ZNF738, SSBP2, TUT4, MYT1, NKTR, PGAP1, SLIRP-OT1, DNAJC18, RP11-301M17.1, SCN3A, PRMT8,
FZD3, TMEM35A, PAK3, BCL11A, KIFAP3, TUBB3, ANKS1B, AC069282.6, KIF3A, CHDH, JAKMIP2, PCDHA10, ADGRD2, AC243945.1, KIF21A, HECW1, SLC6A15, UBE2E3, GNG2, PUM2, LINC02210, SLC16A14, RUNX1T1, CBX5, KIDINS220,
RBM28, ZBTB8B, STMN2, XKR4, PTBP2, SMYD4, SOX11, NKAIN1, AASDH, CCDC191, NAV1, SRGAP3, AC016142.1, AC104981.1, AL133335.1, FAM241B, ZNF804B, POU3F3, ZMYM5, RP1-34L19.1, ZNF677, MTCL3, ABI2, CXADR, TAGLN3,
E2F5, ATCAY, LHX5, JPT1, TUBGCP4, ISLR2, AL365202.1, PDS5B, PGM2L1, RPL41P1, ZNF569, ZNF605, AGO3, RCN2, AC008914.1, UBR3, SVBP, WNK3, CSRNP3, FAT3, NFIB, TUSC3, DDHD2, WDR17, CHD9,
IFT20, HSF2, GPC2, EOMES, FGF13, CHD7, YWHAQ, DHX36, TIA1, RSF1, ZNF462, CD200, NKAIN3, TERF2IP, AKAP9, ZNF33A, RP11-267M23.6, TRAV36DV7, RPAIN, ZNF630, FXYD6, FCF1P6, RPSAP43, RP11-488C13.1, MAGEL2,
RGS17, C2orf81, SLC4A8, MAP6, FER, MED17, ADD2, DCTN4, EPHB1, FSD1L, USP33, AP4S1, RP3-403A15.5, RPL5P11, ZNF417, SLIT1, ZNF124, THAP2, C17orf75, MRPL42, ZNF527, ZNF627, ZNF543, PGM5P2, SKIDA1,
PKIA, FSIP2, ATL1, FAM161B, CTDSPL2, CDH6, ATAT1, NBEA, PDXDC2P, ZNF286B, ARHGEF9, GRIK2, SCHIP1, CNTNAP2, CRIPT, ARL17B, PDE6A, AC007163.1, FEZ1, ZNF253, NCAM1, NUDT3, GID4, TULP4, METTL22,
NME7, GLCCI1, KMT2E, LYRM1, C12orf76, DPYSL4, AC073657.1, GDAP1, ZNF772, MSANTD4, ODF2L, ZNF254, RP11-99A14.1, ZNF620, XPR1, CTNNA2, VEZT, GALNT8, TCTN2, GNRHR2, RO60, GPALPP1, RNF112, PXYLP1, PCDHB1,
RP11-697E2.9, KRABD2, ZNF280D, SCOC, TOGARAM1, GUSBP2, VPS33B, ZC2HC1A, DISP2, CEP57, TRIM73, METTL6, MEX3A, AFF3, LAMTOR3, ZNF300, GRAMD4P3, RP11-501C14.9, FOXG1, ZNF674, GNG4, CTC-281F24.3, PTPRO, ZNF451, TIGD7
